Gene set: ZNF445 human tf ARCHS4 coexpression
Species: Homo sapiens
Database: Enrichr library ARCHS4 TFs Coexp
Set type: genes whose expression correlates most with the named gene across public RNA-seq samples
Resource: http://amp.pharm.mssm.edu/archs4

Genes (299):
ABCA9 ABCC9 AC008072.1 AC073065.3 ACBD7 ACOT11 ADAM32 ADAMTS4 ADAMTSL3 AGO3 AKR1B15 AL023806.1 ALG11 ANKLE1 ANKLE2 AP005901.1 AP1M1 AP4S1 APOL4 ARHGAP28 ARL10 ARMC10 ASB3 ASPA ASTN2
ATF6B ATP10B ATP9B ATXN3 B4GALNT2 BCAS4 BLOC1S6 C12orf60 C15orf40 C2CD3 C2orf81 C2orf92 C4BPB C4orf36 C5AR2 CA5A CACNA1A CAPS2 CCDC122 CCDC125 CCDC144A CCDC169 CCDC30 CCT6B CDKL5
CFAP54 CFAP69 CFLAR CHST12 CLN3 CLN5 CMB9-22P13.1 CMC2 CNKSR3 COL28A1 CRYBB2P1 CSPG4P12 CYB5R4 CYB5R5 CYP46A1 CYSLTR1 DHODH DISP2 DMAC2L DNM1P51 DPY19L2P2 EFCAB11 EFCAB12 EPB41L4A EPPIN
ERVW-1 FAM110D FAM153CP FAM221A FAM228B FAM241A FBXL18 FBXL20 FBXO15 FGF13 FOXD4L5 FRK FSIP2 FTO GABPB2 GADL1 GALR1 GATAD1 GEMIN6 GK5 GNRHR2 GOSR1 GPR137C GS1-466O4.2 GSTO2
GTF2IRD2 HCAR1 HELB HERC2P5 HERC2P8 HLA-DQA1 HNRNPA1P54 HOOK3 HTN1 HTRA4 HYKK IGFL4 ING5 INO80C INTU KCNB1 KCNE4 KCNJ15 KCNK6 KCNV1 KIAA1328 KIAA2012 KIN KIR3DX1 KLHL33
KLRD1 KPNA5 KYNU L2HGDH LINC02210 LINC02898 LRRC57 LRRC74B MAPKAPK5 MBD5 MCF2L2 MDM4 METTL21A METTL2B MGAT4C MGC2752 MIPOL1 MORC4 MPLKIP MPV17L MSH5 MTO1 MTRFR MYLK3 MYORG
NDUFV3 NEDD4 NEK5 NMNAT1 NOPCHAP1 NOS1 NPFFR1 ODF2L OLA1P2 OLA1P3 OPA3 OR7E94P ORAI2 ORC4 ORC6 PARP15 PCDHA4 PCDHGA6 PCSK7 PDE12 PDE4C PDP2 PEAK1 PEX26 PGBD4
PKD1L2 POLR2J3 POTEC PPIAL4G PSPN PUS7L RAD51D RASEF RASGRP3 REXO1L1P RILPL1 RNFT2 ROCK1P1 RP1-34L19.1 RP11-10G12.2 RP11-10O17.1 RP11-111M22.2 RP11-124L9.2 RP11-153I24.5 RP11-153M7.3 RP11-307A17.2 RP11-331G2.6 RP11-386I23.1 RP11-455G16.1 RP11-484L7.2
RP11-536C10.3 RP11-749H20.3 RP11-77H9.1 RP5-1000K24.2 RPAP2 RPP14 RPS6KA5 SBF2 SCAND2P SENP7 SFT2D2 SHISA9 SLC16A7 SLC25A16 SLC27A5 SLC35E3 SLC36A2 SLC60A2 SLC9A4 SLFN12L SMAD2 SPACA6 SPATA6L SPC25 SPINK9
SPIRE2 SPRYD4 SPTLC3 SRD5A1 SRGAP1 SSTR2 ST3GAL2 STARD9 STK33 SULT1B1 SZT2 TBC1D8B TCAF2 TCEANC2 TEX9 TIGD1 TLCD2 TMC2 TMEM182 TMEM192 TMEM212 TMEM213 TMEM45A TOGARAM2 TPH2
TRIM41 TRIM72 TRIM73 TSLIG3C TSSC2 TTC34 TTC7B USP8 WDPCP WHAMMP3 WTIP XKR4 XKR9 XPNPEP3 XRCC2 YIPF4 ZBTB25 ZBTB8A ZBTB8B ZC3H11D ZKSCAN3 ZNF26 ZNF264 ZNF280D ZNF283
ZNF37A ZNF37BP ZNF382 ZNF383 ZNF471 ZNF506 ZNF519 ZNF554 ZNF556 ZNF562 ZNF621 ZNF665 ZNF670-ZNF695 ZNF70 ZNF713 ZNF766 ZNF774 ZNF788P ZNF793 ZNF8 ZNF814 ZNF844 ZNF850 ZNF891
